Gene set: GOBP_NEGATIVE_REGULATION_OF_DNA_RECOMBINATION
Species: Mus musculus
Database: MSigDB 2026.2.Mm, GO biological process
Description: negative regulation of DNA recombination
Exact source: GO:0045910

Members (57):
- Abl1 (Abl proto-oncogene 1, non-receptor tyrosine kinase)
- Ankle1 (ankyrin repeat and LEM domain containing 1)
- Atm (ataxia telangiectasia mutated)
- Bcl6 (B cell leukemia/lymphoma 6)
- Blm (Bloom syndrome, RecQ like helicase)
- C1qbp (complement component 1, q subcomponent binding protein)
- Cgas (cyclic GMP-AMP synthase)
- Csnk2a1 (casein kinase 2, alpha 1 polypeptide)
- Fancb (Fanconi anemia, complementation group B)
- Fbh1 (F-box DNA helicase 1)
- Fignl1 (fidgetin-like 1)
- Firrm (FIGNL1 interacting regulator of recombination and mitosis)
- Foxp3 (forkhead box P3)
- Gfi1 (growth factor independent 1 transcription repressor)
- H1f0 (H1.0 linker histone)
- H1f1 (H1.1 linker histone, cluster member)
- H1f10 (H1.10 linker histone)
- H1f2 (H1.2 linker histone, cluster member)
- H1f3 (H1.3 linker histone, cluster member)
- H1f4 (H1.4 linker histone, cluster member)
- H1f5 (H1.5 linker histone, cluster member)
- H1f6 (H1.6 linker histone, cluster member)
- H1f8 (H1.8 linker histone)
- H1f9 (H1.9 linker histone)
- Helb (helicase (DNA) B)
- Kat5 (K(lysine) acetyltransferase 5)
- Klhl15 (kelch-like 15)
- Kmt5a (lysine methyltransferase 5A)
- Lig3 (ligase III, DNA, ATP-dependent)
- Mad2l2 (MAD2 mitotic arrest deficient-like 2)
- Mlh1 (mutL homolog 1)
- Msh2 (mutS homolog 2)
- Msh3 (mutS homolog 3)
- Msh6 (mutS homolog 6)
- Ndfip1 (Nedd4 family interacting protein 1)
- Parp3 (poly (ADP-ribose) polymerase family, member 3)
- Parpbp (PARP1 binding protein)
- Pias4 (protein inhibitor of activated STAT 4)
- Plk1 (polo like kinase 1)
- Polq (polymerase (DNA directed), theta)
- Pot1b (protection of telomeres 1B)
- Prmt1 (protein arginine N-methyltransferase 1)
- Rad18 (RAD18 E3 ubiquitin protein ligase)
- Radx (RPA1 related single stranded DNA binding protein, X-linked)
- Recql5 (RecQ protein-like 5)
- Rif1 (replication timing regulatory factor 1)
- Rtel1 (regulator of telomere elongation helicase 1)
- Senp3 (SUMO/sentrin specific peptidase 3)
- Shld1 (shieldin complex subunit 1)
- Shld2 (shieldin complex subunit 2)
- Shld3 (shieldin complex subunit 3)
- Smchd1 (SMC hinge domain containing 1)
- Terf2 (telomeric repeat binding factor 2)
- Terf2ip (telomeric repeat binding factor 2, interacting protein)
- Trp53bp1 (transformation related protein 53 binding protein 1)
- Ubqln4 (ubiquilin 4)
- Zscan4c (zinc finger and SCAN domain containing 4C)
